Organism: Sus scrofa
Source: Gene Ontology annotations
Aspect: biological process
Evidence codes: IBA biological aspect of ancestor; IEA electronic annotation

Genes annotated directly (2):
- ARHGAP35 (Rho GTPase activating protein 35): involved in, IBA; IEA
- LRRC4C (leucine rich repeat containing 4C): involved in, IBA; IEA

Genes annotated directly: involved in, IBA (5):
- CLNS1A (chloride nucleotide-sensitive channel 1A)
- PAK2 (p21 (RAC1) activated kinase 2)
- RUFY3 (RUN and FYVE domain containing 3)
- TIAM1 (TIAM Rac1 associated GEF 1)
- TIAM2 (TIAM Rac1 associated GEF 2)

Genes annotated directly: involved in, IEA (7):
- BRSK1 (BR serine/threonine kinase 1)
- EPHA4 (EPH receptor A4)
- EPHB3 (EPH receptor B3)
- KIF13B (kinesin family member 13B)
- MARK2 (microtubule affinity regulating kinase 2)
- PLXNA3 (plexin A3)
- SLIT2 (slit guidance ligand 2)

Further genes annotated to more specific terms (39):
ISLR, ISLR2, CDKL3, TWF2, PLXNB1, MAP6, MAP2, EPHA7, POU4F2, SEMA4D, ZFYVE27, VEGFA, CDH2, SHOX2, PLXND1, DSCAM, NTN1, VIM, MT3, CHODL, ULK2, PLXNB2, ULK1, RTN4R, PLXNC1,
DIP2B, LRP4, EFNA5, RTN4, ROBO1, SLITRK1, SEMA7A, METRN, JUP, MAP3K13, SEMA3G, PLXNB3, NRP1, GOLGA4

GO term: regulation of axonogenesis
Any process that modulates the frequency, rate or extent of axonogenesis, the generation of an axon, the long process of a neuron.
Identifier: GO:0050770
Parent terms: is a regulation of neuron projection development; is a regulation of anatomical structure morphogenesis
Regulates: regulates axonogenesis
Child terms with annotated genes: regulation of collateral sprouting (5); negative regulation of axonogenesis (11); positive regulation of axonogenesis (28)
